maturation of SSU-rRNA
Homo sapiens, miEAA, miRPathDB GO Biological process mature

microRNAs (1):
- hsa-miR-16-5p
